Gene list: SLC2A4
Species: Homo sapiens
Database: Harmonizome dataset Hub Proteins Protein-Protein Interactions
Description: solute carrier family 2 (facilitated glucose transporter), member 4. This gene is a member of the solute carrier family 2 (facilitated glucose transporter) family and encodes a protein that functions as an insulin-regulated facilitative glucose transporter. In the absence of insulin, this integral membrane protein is sequestered within the cells of muscle and adipose tissue. Within minutes of insulin stimulation, the protein moves to the cell surface and begins to transport glucose across the cell membrane. Mutations in this gene have been associated with noninsulin-dependent diabetes mellitus (NIDDM). [provided by RefSeq, Jul 2008] (NCBI Entrez Gene Database, 6517)
Link: http://www.ncbi.nlm.nih.gov/gene/6517
Set type: hub protein
Association: protein-hub protein associations from aggregated protein-protein interaction data
Measurement: association by data aggregation

Genes (630):
ABI1, ACAA2, ACAD9, ACADM, ACADS, ACAP1, ACAT1, ACLY, ACO2, ACOT2, ACOT9, ACOX1, ACOX3, ACSL1, ACSL3, ACTA1, ACTA2, ACTB, ACTG1, ACTN1, ACTN4, ACTR3, ADRM1, AHCY, AHNAK,
AIFM1, AIMP1, AK3, AKT2, ALDH16A1, ALDH2, ALDH3A1, ALDH3A2, ALDH6A1, ALDH9A1, ALDOA, AMACR, ANXA1, ANXA2, ANXA6, AP2A2, AP2M1, APRT, ARF3, ARF4, ARF5, ARF6, ARFIP1, ARG1, ARHGDIA,
ARL1, ARL6IP5, ARPC1A, ARPC1B, ARSA, ARSB, ASAH1, ASRGL1, ATAD3A, ATP1A1, ATP1B3, ATP2A2, ATP5F1A, ATP5F1B, ATP5F1C, ATP5F1D, ATP5ME, ATP5PD, ATP5PO, ATP6AP1, ATP6V1B2, ATP6V1D, ATP6V1E1, ATP6V1F, BAIAP2L1,
BCAP29, BCAT2, BCKDHA, BCKDK, BCS1L, BGN, BIN1, BLMH, BNIP1, BSG, BUB3, C1QBP, C1QTNF5, CALR, CAMK2B, CAMK2D, CAMK2G, CAND1, CANX, CAP1, CAPNS1, CAPRIN1, CASQ2, CAT, CAVIN2,
CCDC116, CCDC93, CCT2, CCT3, CCT4, CCT5, CD200, CD44, CDH13, CDH15, CDIPT, CDK2, CDK5RAP3, CFL1, CHP1, CLTA, CLTC, CNN3, CNOT9, COL1A1, COL1A2, COMMD10, COMMD3, COMMD5, COMMD9,
COPB1, COPB2, COPG1, COPS8, COX15, COX4I1, COX5A, CPQ, CRYAB, CS, CSRP2, CTNNA1, CTNNB1, CTSA, CTSB, CTSD, CTSL, DAD1, DARS1, DAXX, DBN1, DCAKD, DCD, DCTN2, DCTN4,
DDAH2, DDX1, DECR1, DES, DLAT, DLD, DLST, DNAJB11, DNAJB4, DNM2, DNPEP, DPP7, DPYSL2, DPYSL3, DSTN, DYNC1H1, DYNC1I2, DYNC1LI2, DYNLL1, DYNLRB1, DYNLT1, ECHS1, ECI1, EEF1A1, EEF1D,
EEF2, EHBP1L1, EHD2, EHD3, EHD4, EIF2S1, EIF2S2, EIF3B, EIF4A1, EIF4A2, EIF4E, ELOB, EMC3, ENO1, EPDR1, EPS15L1, ERO1A, ERP29, ESYT1, ESYT2, ETFA, EZR, FAR1, FARSB, FH,
FHL1, FKBP10, FKBP9, FLOT1, FUCA1, GAA, GALC, GAPDH, GLG1, GLRX3, GLS, GLT6D1, GLUD1, GNA13, GNAI2, GNAS, GNB1, GNB2, GNS, GOLIM4, GOT2, GPC1, GPI, GPT2, GSTM2,
GSTP1, GUSB, HADH, HADHA, HADHB, HAL, HDHD2, HDLBP, HEXA, HIBADH, HK2, HMGCL, HNRNPAB, HNRNPF, HNRNPH1, HNRNPK, HOMER3, HPRT1, HSD17B10, HSD17B4, HSD17B8, HSDL1, HSP90AA1, HSP90AB1, HSPA1L,
HSPA5, HSPA8, HSPA9, HSPB1, HSPD1, HSPE1, HTRA1, IDH2, IDH3A, IDH3B, IGF2, IGF2R, ILK, IMPDH2, INPPL1, ITGA6, ITGA7, ITGB1, JPH2, JUP, KIF5B, KLC1, KLHL41, KPNB1, KRT14,
KRT8, LAMP1, LAMP2, LAMTOR1, LDHA, LGALS1, LIMA1, LIN7C, LMAN1, LMNA, LNPEP, LONP1, LRPAP1, LYPLA1, LYZ, MAN2B1, MAP1A, MAP1S, MAPK1, MAPK3, MAPK8, MCCC2, MDH1, MDH2, MFGE8,
MGRN1, MIF, MLEC, MOGS, MRFAP1, MRPL23, MRPL41, MRPL44, MRPL49, MRPS26, MSN, MTDH, MTHFD1, MTMR9, MVB12A, MVP, MXRA8, MYBPH, MYH2, MYH8, MYL1, MYL11, MYL4, NAGA, NAGK,
NAPA, NCAM1, NCKAP1, NCLN, NCSTN, NDUFA10, NDUFA9, NDUFV1, NDUFV2, NEFH, NES, NEU1, NIPSNAP1, NME2, NQO1, NSF, NT5DC2, NUCB1, NUCB2, NUCLEOLIN, OAT, OPA1, P3H1, P3H4, P4HA1,
P4HA3, P4HB, PABPC1, PAFAH1B1, PAFAH1B2, PAICS, PARK7, PARVA, PCBP3, PCCB, PDCD10, PDHB, PDIA3, PDIA4, PDIA6, PDK2, PDLIM1, PDLIM4, PDLIM5, PECR, PFN1, PFN2, PGD, PGRMC2, PHB1,
PHB2, PHGDH, PHLDB1, PICALM, PKM, PLBD2, PLD3, PLEC, PLOD1, PLOD3, PLS3, PMPCA, PPIB, PPP1CA, PPP1CB, PPP1CC, PPP1R12A, PPP2CB, PPP2R1A, PPP3R1, PPT1, PRDX1, PRDX2, PRDX3, PRDX4,
PRDX5, PRDX6, PRKACA, PRKACB, PRKAG1, PRKAR1A, PRKAR2A, PRPF19, PRPS1, PRPS2, PRPSAP2, PSMA1, PSMA2, PSMA4, PSMA5, PSMA6, PSMA7, PSMB1, PSMB2, PSMB3, PSMB4, PSMB5, PSMB6, PSMB7, PSMC1,
PSMC2, PSMC3, PSMC4, PSMC5, PSMD1, PSMD6, PSMD7, PTGFRN, PTPN1, RAB10, RAB11B, RAB12, RAB13, RAB14, RAB18, RAB1A, RAB1B, RAB2A, RAB2B, RAB31, RAB34, RAB5A, RAB6A, RAB7A, RAB8B,
RAC1, RACK1, RAN, RAP1B, RHOA, RHOG, RIPOR2, RNH1, RPL10, RPL10A, RPL11, RPL12, RPL13, RPL13A, RPL14, RPL18, RPL18A, RPL19, RPL22, RPL23, RPL24, RPL26, RPL27, RPL30, RPL31,
RPL4, RPL5, RPL6, RPL7, RPL7A, RPL8, RPL9, RPLP0, RPN1, RPN2, RPS10, RPS11, RPS12, RPS13, RPS14, RPS15, RPS15A, RPS16, RPS17, RPS18, RPS19, RPS2, RPS21, RPS23, RPS24,
RPS25, RPS27, RPS27A, RPS28, RPS3, RPS3A, RPS4X, RPS5, RPS6, RPS7, RPS8, RPS9, RPSA, RTN3, RTN4, RUVBL1, SARS1, SCAMP3, SCARB2, SCFD1, SCPEP1, SDHA, SEC11A, SEC22B, SEC31A,
SEC61A1, SELENOF, SEPTIN2, SEPTIN5, SEPTIN7, SEPTIN9, SERPINB6, SERPINH1, SFXN1, SFXN3, SGCG, SGK1, SHMT2, SKIC2, SKP1, SLC25A1, SLC25A11, SLC25A3, SLC25A4, SLC25A5, SLC3A2, SLC7A5, SNAPIN, SND1, SNX1,
SOD2, SORT1, SPARC, SRFBP1, SRPRB, SSBP1, SSR1, SSR4, ST13, STOM, STOML2, STRAP, STRN3, STX12, STX18, STX4, STX6, STX7, SUCLG1, SUCLG2, SYNCRIP, SYNGR2, TAGLN, TCP1, TECR,
TF, TIMM44, TKT, TMED10, TMED2, TMED5, TMED9, TMEM43, TMLHE, TMX1, TPI1, TPP1, TPP2, TRA2B, TRAPPC3, TREH, TSG101, TSLIG3A, TSN, TSNAX, TUBA1A, TUBA1B, TUBB, TUBB2B, TUBB3,
TUBB4B, TUBB6, TUBG1, TUT1, TXN, TXNDC12, TXNIP, TXNL1, UBA52, UBE2I, UBE2N, UGGT1, UQCRC1, UQCRC2, VAMP7, VARS1, VCP, VDAC1, VDAC2, VIM, VPS33A, YBX1, YBX3, YKT6, YWHAB,
YWHAE, YWHAG, YWHAH, YWHAQ, YWHAZ
